Organism: Caenorhabditis elegans
Source: Alliance of Genome Resources disease annotations
Evidence codes: IEA electronic annotation

Associated genes (2):
- eat-6 (Sodium/potassium-transporting ATPase subunit alpha): implicated via orthology, IEA based on Atpα (Dme)
- unc-2 (Voltage-dependent calcium channel type A subunit alpha-1): implicated via orthology, IEA based on Cacna1a (Mmu)

Disease: familial hemiplegic migraine
A migraine with aura that is characterized by temporary numbness or weakness, often affecting one side of the body (hemiparesis). Additional features of an aura can include difficulty with speech, confusion, and drowsiness.
Identifier: DOID:0060178
Synonyms: familial hemiplegic migraines
Parent terms: is a migraine with aura
Child terms with annotated genes: familial hemiplegic migraine 1 (1); familial hemiplegic migraine 2 (1)
